# ribonucleoside-diphosphate reductase activity

Organism: Gallus gallus
Source: Gene Ontology annotations
Aspect: molecular function
Evidence codes: IEA electronic annotation

Catalysis of the formation of 2'-deoxyribonucleoside diphosphate from ribonucleoside diphosphate, using either thioredoxin disulfide or glutaredoxin disulfide as an acceptor.

Genes annotated directly (1):
- RRM1 (ribonucleotide reductase catalytic subunit M1): enables, IEA

Further genes annotated to more specific terms (2):
- RRM2B (ribonucleotide reductase regulatory TP53 inducible subunit M2B)
- RRM2 (ribonucleotide reductase regulatory subunit M2)

Identifier: GO:0061731
Synonyms: ribonucleoside 5'-diphosphate reductase activity; ribonucleotide diphosphate reductase activity
Parent terms: is a oxidoreductase activity, acting on CH or CH2 groups, disulfide as acceptor
Child terms with annotated genes: ribonucleoside-diphosphate reductase activity, thioredoxin disulfide as acceptor (3); ribonucleoside-diphosphate reductase activity, glutaredoxin disulfide as acceptor (2)
